carbohydrate catabolic process
Candida parapsilosis CDC317, Gene Ontology annotations

The chemical reactions and pathways resulting in the breakdown of carbohydrates, any of a group of organic compounds based of the general formula Cx(H2O)y.

Identifier: GO:0016052
Synonyms: carbohydrate breakdown; carbohydrate catabolism; carbohydrate degradation; catabolic carbohydrate metabolic process; catabolic carbohydrate metabolism
Parent terms: is a carbohydrate metabolic process; is a catabolic process
Child terms with annotated genes: glycolytic process (6); oligosaccharide catabolic process (1); monosaccharide catabolic process (2)
Aspect: biological process
Evidence codes: IEA electronic annotation

Genes annotated directly (2):
- DCW1 (putative mannan endo-1,6-alpha-mannosidase): acts upstream of or within, IEA
- DFG5 (putative mannan endo-1,6-alpha-mannosidase): acts upstream of or within, IEA

Further genes annotated to more specific terms (7):
- ATC1 (alpha,alpha-trehalase)
- CDC19 (pyruvate kinase)
- CPAR2_207000 (uncharacterized protein)
- CPAR2_212780 (gluconokinase)
- GND1 (phosphogluconate dehydrogenase (decarboxylating))
- GPM2 (Gpm2p)
- TPI1 (triose-phosphate isomerase)
